# Abnormal internal carotid artery morphology

Organism: Homo sapiens
Source: Human Phenotype Ontology gene annotations

An abnormality of an internal carotid artery.

Genes with this phenotype in their diseases (8):
- ABCG5 (ATP binding cassette subfamily G member 5): Homozygous familial hypercholesterolemia (ORPHA:391665, frequent)
- ABCG8 (ATP binding cassette subfamily G member 8): Homozygous familial hypercholesterolemia (ORPHA:391665, frequent)
- APOB (apolipoprotein B): Homozygous familial hypercholesterolemia (ORPHA:391665, frequent)
- LDLR (low density lipoprotein receptor): Homozygous familial hypercholesterolemia (ORPHA:391665, frequent)
- LDLRAP1 (low density lipoprotein receptor adaptor protein 1): Homozygous familial hypercholesterolemia (ORPHA:391665, frequent)
- NDE1 (nudE neurodevelopment protein 1): Hydranencephaly (ORPHA:2177, frequent)
- NF1 (neurofibromin 1): 17q11 microdeletion syndrome (ORPHA:97685, occasional)
- PCSK9 (proprotein convertase subtilisin/kexin type 9): Homozygous familial hypercholesterolemia (ORPHA:391665, frequent)

Further genes annotated to more specific terms (3):
- ADA2 (adenosine deaminase 2)
- HOXA1 (homeobox A1)
- LMX1B (LIM homeobox transcription factor 1 beta)

Identifier: HP:3000062
Synonyms: Abnormality of internal carotid artery
Parent terms: is a Abnormal carotid artery morphology; is a Abnormal head blood vessel morphology
Child terms with annotated genes: Internal carotid artery hypoplasia (2); Abnormality of ophthalmic artery (1)
